Organism: Homo sapiens
Source: Enrichr library BioPlex 2017
Set type: proteins that physically interact with the named protein or belong to its complex
Resource: http://bioplex.hms.harvard.edu/

Genes (11):
POP1, POP4, POP5, POP7, PSMG3, RPP14, RPP25, RPP25L, RPP30, RPP38, RPP40

Gene set: RPP21
